Phenotype: adult antennal lobe local neuron
Species: Drosophila melanogaster
Database: FlyBase phenotype annotations (phenotypic class, or the anatomical structure affected)
Description: A local interneuron that has its terminals mostly restricted to the adult antennal lobe. Some of these arise from larval local interneurons that are remodeled; others may emerge either before or after sensory and projection neurons establish synaptic specificity in the antennal lobe (Liou et al., 2018). Higher local neuron density tends to be found in glomeruli innervated by ORNs of basiconic sensilla on the antenna or the palp or of coeloconic sensilla and lower density is found in glomeruli innervated by ORNs of trichoid sensilla (Grabe et al., 2016). There are approximately 200 of these cells per hemisphere, nearly half of which are bilateral (Chou et al., 2010; Schlegel et al., 2021).
Identifier: FBbt:00007390
Synonyms: ALLN; LI; local interneuron of adult antennal lobe
Parent terms: is a antennal lobe local neuron; is a adult central brain intrinsic neuron; part of adult brain
Child terms with annotated genes: adult local interneuron of the lateral ALl1 neuroblast (1); GABAergic local interneuron of the adult antennal lobe (1)

Genes whose perturbation gives this phenotype (4):
- mAChR-A (muscarinic Acetylcholine Receptor, A-type): mAChR-A<KK> (chemical conditional) PMID:34903750
- D (Dichaete): D<89> PMID:22648855; D<107> PMID:22648855
- N (Notch): N<55e11> PMID:20148759
- spdo (sanpodo): spdo<27> (somatic clone) PMID:23185131

Further genes annotated to more specific terms (2):
para, chinmo
